ectopic adrenal gland
Mus musculus, Mouse Genome Informatics, Mammalian Phenotype annotations of single-gene genotypes

an adrenal gland located outside of its normal position

Identifier: MP:0011362
Synonyms: adrenal ectopia
Parent terms: is a abnormal adrenal gland morphology

Genes whose perturbation gives this phenotype (2):
- Gli3 (GLI-Kruppel family member GLI3): Gli3<Xt>/Gli3<Xt> PMID:6049666
- Tgfb2 (transforming growth factor, beta 2): Tgfb2<tm1Doe>/Tgfb2<tm1Doe> PMID:9217007
